combined oxidative phosphorylation deficiency 7
Caenorhabditis elegans, Alliance of Genome Resources disease annotations

A combined oxidative phosphorylation deficiency that has material basis in homozygous or compound heterozygous mutation in C12orf65 on chromosome 12q24.31.

Identifier: DOID:0111487
Synonyms: COMBINED OXIDATIVE PHOSPHORYLATION DEFECT TYPE 7; COXPD7; severe C12ORF65-related combined oxidative phosphorylation defect; severe C12ORF65-related COXPD
Parent terms: is a autosomal recessive disease; is a combined oxidative phosphorylation deficiency; is a mitochondrial encephalomyopathy
Evidence codes: IEA electronic annotation

Associated genes (1):
- T23B5.4 (Prokaryotic-type class I peptide chain release factors domain-containing protein): implicated via orthology, IEA based on MTRFR (Hsa)
